# lethal congenital glycogen storage disease of heart

Organism: Drosophila melanogaster
Source: Alliance of Genome Resources disease annotations
Evidence codes: IEA electronic annotation

A glycogen storage disease characterized by glycogenosis confined to the heart, hypoglycemia and cyanosis, and has material basis in autosomal dominant inheritance of heterozygous mutation in the gene encoding the noncatalytic gamma-2 subunit of AMP-activated protein kinase (PRKAG2) on chromosome 7q36.

Associated genes (1):
- SNF4Agamma (SNF4/AMP-activated protein kinase gamma subunit): implicated via orthology, IEA based on PRKAG2 (Hsa), SNF4 (Sce)

Identifier: DOID:0090101
Synonyms: fatal congenital hypertrophic cardiomyopathy due to glycogenosis; fatal congenital hypertrophic cardiomyopathy due to GSD; fatal congenital nonlysosomal cardiac glycogenosis; glycogen storage disease of heart; phosphorylase kinase deficiency of heart
Parent terms: is a physical disorder; is a heart disease; is a glycogen storage disease
